MYB
Homo sapiens, Enrichr library Enrichr Submissions TF-Gene Coocurrence

Set type: genes that most often occur with a transcription factor in gene lists submitted by users
Resource: http://amp.pharm.mssm.edu/Enrichr

Genes (299):
ABCA1, AHNAK, AHR, ANLN, ANXA1, ANXA2, ARHGDIB, ASF1B, ASPM, ATAD2, ATF3, ATP1B1, AURKA, AURKB, BCL11A, BCL2, BCL6, BHLHE40, BIRC3, BIRC5, BLM, BRCA1, BRCA2, BRIP1, BTG2,
BUB1, BUB1B, CA2, CAV1, CCN2, CCNA2, CCNB1, CCNB2, CCND1, CCND2, CCNE1, CCNE2, CCNF, CD24, CD44, CD9, CDC20, CDC25A, CDC45, CDC6, CDC7, CDCA2, CDCA3, CDCA5, CDCA7,
CDCA8, CDH1, CDK1, CDK6, CDKN1A, CDKN3, CDT1, CEBPA, CEBPB, CEBPD, CELSR1, CENPA, CENPE, CENPF, CENPK, CENPU, CEP55, CHAF1A, CHEK1, CHEK2, CITED2, CKS1B, CKS2, CLSPN, CXCL10,
CXCL12, CXCR4, CYP1B1, DDIT4, DDR2, DEPDC1B, DLC1, DLGAP5, DNMT1, DPYSL2, DTL, DUSP1, DUSP4, DUSP5, DUSP6, E2F1, E2F2, E2F7, E2F8, ECT2, EFNA2, EGR1, EGR2, EGR3, EPAS1,
ESPL1, ESR1, ETS1, ETS2, EXO1, EZH2, FABP5, FANCA, FANCD2, FANCI, FBXO5, FEN1, FGFR1, FN1, FOS, FOXA1, FOXM1, FOXO1, FOXO3, GADD45A, GATA2, GATA3, GDF15, GINS1, GINS2,
GMNN, GPI, H2AX, HECA, HELLS, HES1, HIF1A, HJURP, HMGA1, HMGB2, HMMR, HOOK1, HOOK2, HSP90AA1, HSPA8, ID1, ID2, ID3, IER3, IFITM1, IGF1R, IGFBP3, IGFBP4, IKZF1, INSIG1,
IQGAP2, IRF1, IRF8, ITM2C, JUN, JUNB, KIF11, KIF14, KIF15, KIF20A, KIF23, KIF2C, KIF4A, KIT, KLF2, KLF4, KLF5, KLF6, KNL1, KPNA2, LCP1, LDLR, LEF1, LGALS1, LMNB1,
LMO2, LRIG1, MAD2L1, MCM10, MCM2, MCM3, MCM4, MCM5, MCM6, MCM7, MEF2C, MELK, MKI67, MT2A, MTHFD2, MYBL1, MYBL2, MYC, MYCN, NCAPG, NCAPG2, NCAPH, NCOA3, NDC80, NDRG1,
NEK2, NFKB1, NOTCH1, NR3C1, NR4A2, NUF2, NUSAP1, ORC1, PBK, PCLAF, PCNA, PDPK1, PHGDH, PIK3R1, PIM1, PKN1, PLAC8, PLK1, PLK4, PMAIP1, POLE2, POLR1B, POLR1G, PPARG, PRC1,
PRDM1, PRG2, PRIM1, PRKCSH, PRNP, PROM1, PSAT1, PTP4A3, PTTG1, PXDN, RACGAP1, RAD51, RAD51AP1, RAD54L, RFC3, RFC4, RGS2, RRM1, RRM2, RUNX1, S100A4, SATB1, SERPINB8, SERPINE2, SGK1,
SGO1, SHCBP1, SLC27A2, SLC7A5, SMAD3, SMC2, SMC4, SOAT2, SOCS2, SOX2, SOX4, SOX9, SPC24, SPC25, SPP1, STAT1, STAT3, STIL, STMN1, TACC3, TCF4, TENT5C, TFRC, TGFBI, THBS1,
TINAGL1, TK1, TMPO, TNFAIP3, TOP2A, TPX2, TRAF3, TRIP13, TTK, TUBB, TXNIP, TYMS, UBE2C, UBE2T, UCP2, UHRF1, UNG, VAV3, VEGFA, VIM, VSIG2, WEE1, XBP1, ZFP36L2
